Organism: Mus musculus
Source: miEAA, miRWalk GO mature

microRNAs (12):
mmu-miR-103-3p, mmu-miR-124-3p, mmu-miR-181a-5p, mmu-miR-19b-3p, mmu-miR-23b-3p, mmu-miR-24-3p, mmu-miR-301b-3p, mmu-miR-324-3p, mmu-miR-340-5p, mmu-miR-362-5p, mmu-miR-743a-3p, mmu-miR-7b-5p

microRNA set: GO0016616 oxidoreductase activity acting on the ch oh group of donors nad or nadp as acceptor
